PD083909
Homo sapiens, Probes & Drugs

Targets (4):
- CTSB (cathepsin B): biochemical pActivity 5.23
- CTSK (cathepsin K): biochemical pActivity 7.36
- CTSL (cathepsin L): biochemical pActivity 5.73
- CTSS (cathepsin S): biochemical pActivity 5.77
